decreased DNA binding at double-strand break
Schizosaccharomyces pombe, PomBase single-locus phenotype annotations

A molecular function phenotype in which occurrence of DNA binding at double-strand break sites by a gene product is decreased, when a gene or the bound DNA sequence is mutated. The affected gene product may be encoded by the mutated gene, or by a different gene.

Identifier: FYPO:0006677
Synonyms: decreased DNA binding at site of double-strand break; decreased double-stranded DNA break binding; reduced DNA binding at double-strand break
Parent terms: is a decreased DNA binding

Genes whose perturbation gives this phenotype (2):
- swi3 (replication fork protection complex subunit Swi3): swi3delta (deletion, Chromatin immunoprecipitation experiment) PMID:30104346
- rad50 (DNA repair protein Rad50): rad50-C1G (amino_acid_mutation, Not assayed or wild type, Chromatin immunoprecipitation experiment) PMID:30104346; rad50-C2G (amino_acid_mutation, Not assayed or wild type, Chromatin immunoprecipitation experiment) PMID:30104346
